Organism: Homo sapiens
Source: miEAA, miRWalk Pathways mature

microRNAs (33):
hsa-let-7b-5p, hsa-miR-1-3p, hsa-miR-101-3p, hsa-miR-103a-3p, hsa-miR-106a-5p, hsa-miR-1226-3p, hsa-miR-1227-3p, hsa-miR-124-3p, hsa-miR-142-3p, hsa-miR-155-5p, hsa-miR-16-5p, hsa-miR-17-5p, hsa-miR-182-5p, hsa-miR-18a-3p, hsa-miR-196b-5p, hsa-miR-19b-3p, hsa-miR-22-3p, hsa-miR-23b-3p, hsa-miR-26b-5p, hsa-miR-320a-3p, hsa-miR-320b, hsa-miR-324-3p, hsa-miR-331-3p, hsa-miR-335-5p, hsa-miR-365a-3p,
hsa-miR-375-3p, hsa-miR-589-3p, hsa-miR-615-3p, hsa-miR-744-5p, hsa-miR-877-3p, hsa-miR-92a-3p, hsa-miR-93-5p, hsa-miR-96-5p

microRNA set: hsa04742 Taste transduction
